Organism: Homo sapiens
Source: Enrichr library PFOCR Pathways 2023
Set type: genes read from a pathway figure of a published paper
Resource: https://pfocr.wikipathways.org/

Genes (9):
QDPR, NGF, CNTF, LIF, PTS, GCH1, IFNG, SPR, DHFR

Gene set: PMC4469332 F2
Study: PMC4469332
